Organism: Homo sapiens
Source: Harmonizome dataset Reactome Pathways 2024
Set type: pathway
Association: protein-pathway associations from curated pathways
Measurement: association by literature curation

Genes (54):
ADCY1 ADCY2 ADCY3 ADCY4 ADCY5 ADCY6 ADCY7 ADCY8 ADCY9 AHCYL1 CALM1 CAMK2A CAMK2B CAMK2D CAMK2G CAMK4 CAMKK1 CAMKK2 CREB1 GNA11 GNA14 GNA15 GNAI1 GNAI2 GNAI3
GNAL GNAQ GNAT3 GRK2 ITPR1 ITPR2 ITPR3 KPNA2 MAPK1 NBEA PDE1A PDE1B PDE1C PLA2G4A PLCB1 PLCB2 PLCB3 PLCB4 PRKACA PRKACB PRKACG PRKAR1A PRKAR1B PRKAR2A PRKAR2B
PRKCA PRKCD PRKCG PRKX

Set: G-protein mediated events
Link: https://reactome.org/PathwayBrowser/#/R-HSA-112040
